Pathway: ketogenesis
Species: Homo sapiens
Database: HumanCyc, ConsensusPathDB

Genes (8):
- ACAT1 (acetyl-CoA acetyltransferase 1)
- ACAT2 (acetyl-CoA acetyltransferase 2)
- BDH1 (3-hydroxybutyrate dehydrogenase 1)
- BDH2 (3-hydroxybutyrate dehydrogenase 2)
- HMGCL (3-hydroxy-3-methylglutaryl-CoA lyase)
- HMGCLL1 (3-hydroxy-3-methylglutaryl-CoA lyase like 1)
- HMGCS1 (3-hydroxy-3-methylglutaryl-CoA synthase 1)
- HMGCS2 (3-hydroxy-3-methylglutaryl-CoA synthase 2)
